# skeletal muscle tissue development

Organism: Canis lupus familiaris
Source: Gene Ontology annotations
Aspect: biological process
Evidence codes: IBA biological aspect of ancestor; IEA electronic annotation

The developmental sequence of events leading to the formation of adult skeletal muscle tissue. The main events are: the fusion of myoblasts to form myotubes that increase in size by further fusion to them of myoblasts, the formation of myofibrils within their cytoplasm and the establishment of functional neuromuscular junctions with motor neurons. At this stage they can be regarded as mature muscle fibers.

Genes annotated directly (4):
- MYL11 (myosin light chain 11): involved in, IBA; IEA
- DMD (dystrophin): involved in, IEA; IBA
- MYOZ2 (myozenin 2): involved in, IBA; IEA
- MSC (musculin): involved in, IBA; IEA

Genes annotated directly: involved in, IEA (10):
- MYH14 (myosin heavy chain 14)
- PLEC (plectin)
- VPS54 (VPS54 subunit of GARP complex)
- POPDC1 (popeye domain cAMP effector 1)
- CFLAR (CASP8 and FADD like apoptosis regulator)
- NPHS1 (NPHS1 adhesion molecule, nephrin)
- POPDC2 (popeye domain cAMP effector 2)
- VRK3 (VRK serine/threonine kinase 3)
- SIX4 (SIX homeobox 4)
- POPDC3 (popeye domain cAMP effector 3)

Genes annotated directly: involved in, IBA (4):
- RTL1 (retrotransposon Gag like 1)
- MSTN (myostatin)
- MYOZ3 (myozenin 3)
- FOXP2 (forkhead box P2)

Further genes annotated to more specific terms (19):
- MYORG (myogenesis regulating glycosidase)
- MYF6 (myogenic factor 6)
- MEGF10 (multiple EGF like domains 10)
- SELENON (selenoprotein N)
- MYOG (myogenin)
- MYF5 (myogenic factor 5)
- LEMD2 (LEM domain nuclear envelope protein 2)
- KLHL41 (kelch like family member 41)
- TCF21 (transcription factor 21)
- ANHX (anomalous homeobox)
- PAX7 (paired box 7)
- RYR1 (ryanodine receptor 1)
- MYLK2 (myosin light chain kinase 2)
- KLHL40 (kelch like family member 40)
- LMOD3 (leiomodin 3)
- CAV2 (caveolin 2)
- SIX1 (SIX homeobox 1)
- MYOD1 (myogenic differentiation 1)
- CHRND (cholinergic receptor nicotinic delta subunit)

Identifier: GO:0007519
Parent terms: is a striated muscle tissue development; part of skeletal muscle organ development
Child terms with annotated genes: branchiomeric skeletal muscle development (2); skeletal muscle cell differentiation (11); skeletal muscle tissue growth (2); skeletal muscle fiber development (9)
